PREGABALIN
Homo sapiens, Probes & Drugs

Targets (29):
- ADRA1A (adrenoceptor alpha 1A): biochemical pActivity 5.43
- CACNG4 (calcium voltage-gated channel auxiliary subunit gamma 4): modulator; drug target
- CACNA2D4 (calcium voltage-gated channel auxiliary subunit alpha2delta 4): modulator; drug target
- CACNA2D1 (calcium voltage-gated channel auxiliary subunit alpha2delta 1): modulator; biochemical pActivity 7.72
- HTR2B (5-hydroxytryptamine receptor 2B): cellular pActivity 4.55
- CACNA2D3 (calcium voltage-gated channel auxiliary subunit alpha2delta 3): modulator; drug target
- CACNG1 (calcium voltage-gated channel auxiliary subunit gamma 1): modulator; drug target
- CACNG8 (calcium voltage-gated channel auxiliary subunit gamma 8): modulator; drug target
- CACNG6 (calcium voltage-gated channel auxiliary subunit gamma 6): modulator; drug target
- CACNB4 (calcium voltage-gated channel auxiliary subunit beta 4): modulator; drug target
- CACNG7 (calcium voltage-gated channel auxiliary subunit gamma 7): modulator; drug target
- CACNG5 (calcium voltage-gated channel auxiliary subunit gamma 5): modulator; drug target
- CACNA1S (calcium voltage-gated channel subunit alpha1 S): modulator; drug target
- CACNA1C (calcium voltage-gated channel subunit alpha1 C): modulator; drug target
- PGR (progesterone receptor): biochemical pActivity 4.69
- CACNA1A (calcium voltage-gated channel subunit alpha1 A): modulator; drug target
- CACNB3 (calcium voltage-gated channel auxiliary subunit beta 3): modulator; drug target
- CACNA1F (calcium voltage-gated channel subunit alpha1 F): modulator; drug target
- CACNA1E (calcium voltage-gated channel subunit alpha1 E): modulator; drug target
- CACNG3 (calcium voltage-gated channel auxiliary subunit gamma 3): modulator; drug target
- CACNA1G (calcium voltage-gated channel subunit alpha1 G): modulator; drug target
- CACNA1D (calcium voltage-gated channel subunit alpha1 D): modulator; drug target
- CACNB2 (calcium voltage-gated channel auxiliary subunit beta 2): modulator; drug target
- CACNA2D2 (calcium voltage-gated channel auxiliary subunit alpha2delta 2): biochemical pActivity 7.0
- CACNG2 (calcium voltage-gated channel auxiliary subunit gamma 2): modulator; drug target
- CACNA1B (calcium voltage-gated channel subunit alpha1 B): modulator; drug target
- CACNA1I (calcium voltage-gated channel subunit alpha1 I): modulator; drug target
- CACNB1 (calcium voltage-gated channel auxiliary subunit beta 1): modulator; drug target
- CACNA1H (calcium voltage-gated channel subunit alpha1 H): modulator; drug target
